mmu-miR-3061-5p
Mus musculus, DIANA-TarBase v9

Targets supported by HITS-CLIP (20):
- Zeb1 (zinc finger E-box binding homeobox 1)
- Tnrc6a (trinucleotide repeat containing 6a)
- Lrrc58 (leucine rich repeat containing 58)
- H1f3 (H1.3 linker histone, cluster member)
- Srpk1 (serine/arginine-rich protein specific kinase 1)
- Tmem79 (transmembrane protein 79)
- Hgs (HGF-regulated tyrosine kinase substrate)
- Mtmr3 (myotubularin related protein 3)
- Rbm27 (RNA binding motif protein 27)
- Topors (topoisomerase I binding, arginine/serine-rich)
- Aars1 (alanyl-tRNA synthetase 1)
- Atp5f1b (ATP synthase F1 subunit beta)
- Plau (plasminogen activator, urokinase)
- Gopc (golgi associated PDZ and coiled-coil motif containing)
- Itga5 (integrin alpha 5 (fibronectin receptor alpha))
- Fyco1 (FYVE and coiled-coil domain containing 1)
- Ap1g1 (adaptor protein complex AP-1, gamma 1 subunit)
- Irf4 (interferon regulatory factor 4)
- Lsg1 (large 60S subunit nuclear export GTPase 1)
- Cds2 (CDP-diacylglycerol synthase 2)
